Organism: Homo sapiens
Source: Probes & Drugs

Targets (21):
- ALDH1A1 (aldehyde dehydrogenase 1 family member A1): biochemical pActivity 4.7
- APEX1 (apurinic/apyrimidinic endodeoxyribonuclease 1): biochemical pActivity 4.85
- APOBEC3A (apolipoprotein B mRNA editing enzyme catalytic subunit 3A): biochemical pActivity 5.39
- APOBEC3G (apolipoprotein B mRNA editing enzyme catalytic subunit 3G): biochemical pActivity 5.7
- FBXO3 (F-box protein 3): biochemical pActivity 4.8
- FFP: biochemical pActivity 4.4
- GAA (alpha glucosidase): biochemical pActivity 4.55
- HIF1A (hypoxia inducible factor 1 subunit alpha): biochemical pActivity 5.5
- KDM4E (lysine demethylase 4E): biochemical pActivity 5.35
- KMT2A (lysine methyltransferase 2A): biochemical pActivity 4.55
- L3MBTL1 (L3MBTL histone methyl-lysine binding protein 1): biochemical pActivity 5.5
- MAPT (microtubule associated protein tau): biochemical pActivity 4.58
- MEN1 (menin 1): biochemical pActivity 4.55
- NR4A1 (nuclear receptor subfamily 4 group A member 1): biochemical pActivity 5.16
- POLB (DNA polymerase beta): biochemical pActivity 5.55
- RECQL (RecQ like helicase): biochemical pActivity 4.93
- SMN1 (survival of motor neuron 1, telomeric): biochemical pActivity 4.45
- TDP1 (tyrosyl-DNA phosphodiesterase 1): biochemical pActivity 5.45
- TGR: biochemical pActivity 4.95
- THRB (thyroid hormone receptor beta): biochemical pActivity 4.5
- USP2 (ubiquitin specific peptidase 2): biochemical pActivity 4.7

Compound: PD226346
